Organism: Homo sapiens
Source: Harmonizome dataset Pathway Commons Protein-Protein Interactions
Set type: interacting protein
Association: protein-protein associations from low-throughput or high-throughput protein-protein interaction data
Measurement: association by data aggregation

Genes (6):
HNF4A, MYC, NHERF4, MAX, NCK1, ABL1

Set: SLC22A3
solute carrier family 22 (organic cation transporter), member 3. Polyspecific organic cation transporters in the liver, kidney, intestine, and other organs are critical for elimination of many endogenous small organic cations as well as a wide array of drugs and environmental toxins. This gene is one of three similar cation transporter genes located in a cluster on chromosome 6. The encoded protein contains twelve putative transmembrane domains and is a plasma integral membrane protein. [provided by RefSeq, Jul 2008] (NCBI Entrez Gene Database, 6581)
Link: http://www.ncbi.nlm.nih.gov/gene/6581
